Gene set: MP0001186 pigmentation phenotype
Species: Mus musculus
Database: Enrichr library MGI Mammalian Phenotype Level 3
Set type: genes associated with a phenotype

Genes (67):
Pax6, DFP, MSP4, Bsp, Lrrk2, RGSC1520, Gnaq, Slc24a5, Sirt7, Vps33a, mwfh, RGSC269, RGSC755, Pot1b, Bswt, Myo5a, Terf1, Slc45a2, Mc1r, RGSC662, Gna11, Itgb1, Erbb3, Braf, Atp7b,
Drd2, Lyst, Sema3c, Cdkn2a, RGSC398, Ccr2, Pah, Smarcc1, Mitf, RGSC767, Terf2ip, En1, Bloc1s4, Kras, RGSC990, RGSC713, soo, DJ, Whto, SKC41, Dock7, Atox1, Gli3, Slc31a1, wn,
Tbx19, Krt1, Kitl, Pcbd1, Sox10, Rab27a, Acd, Ccl2, Ap3b1, Hps5, Bcl2, RGSC394, Magoh, Tyr, MOS3, Mbtps1, RGSC510
